Gene list: Dentin dysplasia type II ORPHA:99791
Species: Homo sapiens
Database: Enrichr library Orphanet Augmented 2021
Set type: genes associated with a disease
Resource: http://www.orphadata.org/

Genes (101):
SPATA31D4, OR11H2, SATL1, USP17L6P, PRR20B, PRSS54, OR4F28P, OR2T7, KCTD9P5, OR2M7, PRR21, TVP23CP2, OR4F4, GOLGA6L6, CCER1, TSBP1, OR11H1, OR1L1, USP17L14P, ELOA3DP, PRSS48, OR1S2, POTEB, OR2A14, USP17L4,
SPATA31D3, SPATA31A3, CT47A12, NUTM2HP, USP17L9P, ZAN, TEX55, AMELX, OR4F3, DSPP, OR51A4, DMP1, PRR20D, OR1E2, OR1L4, OR1I1, USP17L16P, TXNDC8, SRRM1P3, TRIM64DP, SPATA31F2P, OR2J3, PRR20C, ZNF859P, SPACA5,
OR13D1, MROH2B, WDR87, OR4F21, OR11H13P, OR10A5, PRR30, SPATA31A6, PRR20A, USP17L1, SPDYE22P, ELOA3BP, OR8B3, USP17L7, OR4M1, USP17L2, SPATA31B1P, SPDYE7P, USP17L22, SPDYE11, USP17L11, ZNF72BP, TMCO5A, REXO1L8P, OR1L6,
OR10A2, OR10H4, OR8B2, OR2M3, PRB4, OR4F17, GOLGA6L2, PRAMEF25, SPATA31D1, PRR20E, OR2M2, OR11H12, AC009237, OR51F2, TOPAZ1, FMO6P, LPA, RGPD4, OR2A12, SPATA31D5P, REXO1L6P, OR2A2, OR2M5, OR10K1, MROH9,
USP17L20
